Organism: Homo sapiens
Source: Enrichr library Rummagene transcription factors
Set type: gene sets mined from supplementary tables of open-access papers
Resource: https://rummagene.com/

Genes (10):
ARHGAP26 ATAD2 CERS6 CHAF1A MECP2 MPDZ PTPRD REEP3 TSC22D2 TXNIP

Set: PMC3369932-pgen.1002751.s016.pdf-0-SMAD5 SMAD5
Study: PMC3369932
